# lipid droplet formation

Organism: Candida albicans SC5314
Source: Gene Ontology annotations
Aspect: biological process
Evidence codes: IBA biological aspect of ancestor; IEA electronic annotation

A process that results in the assembly, arrangement of constituent parts of a lipid droplet.

Genes annotated directly (3):
- ARE2 (sterol acyltransferase): acts upstream of or within, IEA
- CDS1 (phosphatidate cytidylyltransferase): involved in, IBA
- LRO1 (phospholipid:diacylglycerol acyltransferase): acts upstream of or within, IEA

Identifier: GO:0140042
Synonyms: adiposome formation; lipid body formation; lipid particle formation
Parent terms: is a lipid droplet organization; is a membraneless organelle assembly; part of lipid storage
